# nucleoside triphosphate biosynthetic process

Organism: Schizosaccharomyces pombe
Source: Gene Ontology annotations
Aspect: biological process
Evidence codes: IBA biological aspect of ancestor; IEA electronic annotation

The chemical reactions and pathways resulting in the formation of a nucleoside triphosphate, a compound consisting of a nucleobase linked to a deoxyribose or ribose sugar esterified with triphosphate on the sugar.

Genes annotated directly (1):
- ndk1 (nucleoside diphosphate kinase Ndk1): involved in, IBA; IEA

Further genes annotated to more specific terms (23):
atp1, atp14, atp15, atp16, atp17, atp18, atp19, atp2, atp20, atp3, atp4, atp5, atp6, atp7, atp8, atp9, cts1, gua1, guk1, inh1, tim11, urk1, yfh7

Identifier: GO:0009142
Synonyms: nucleoside triphosphate anabolism; nucleoside triphosphate biosynthesis; nucleoside triphosphate formation; nucleoside triphosphate synthesis
Parent terms: is a biosynthetic process; is a nucleoside triphosphate metabolic process
Child terms with annotated genes: GTP biosynthetic process (3); UTP biosynthetic process (1); CTP biosynthetic process (4); ATP biosynthetic process (18)
